Organism: Homo sapiens
Source: miEAA, miRBase Seed family mature

microRNAs (1):
hsa-miR-7151-3p

microRNA set: UACAGGC
